obsolete palmitic acid catabolic process
Danio rerio, ZFIN single-gene phenotypes, by affected structure or process

OBSOLETE. The chemical reactions and pathways resulting in the breakdown of palmitic acid.

Identifier: GO:1900534
Aspect: biological process

Genes whose perturbation gives this phenotype (1):
- pparab (peroxisome proliferator-activated receptor alpha b): (decreased occurrence) pparab<ecn4/ecn4> ZDB-PUB-200728-21
